# miR-124-3p.1

Organism: Homo sapiens
Source: TargetScan Human 7.2
Method: predicted from conserved seed matches in 3' UTRs; 8mer sites are usually the strongest, then 7mer-m8 and 7mer-A1

Predicted targets whose best site is 7mer-a1 (458):
PPM1L THSD7B IPO11 RPS6KB1 FBXO30 FAM135B NAV3 FARP1 SCML4 TSHZ2 ACSL1 GABRB1 EXTL2 MECP2 LPIN1 PPP6R2 CELSR3 TXLNA DMD LYSMD3 DUSP6 FNBP1L MACROD2 MLLT3 RAB43
CDK4 MATN2 FKBP15 DICER1 MATCAP2 STRN3 FBRSL1 REEP1 PURA NLGN4X MYO5A PLIN3 ANGEL1 TENT4B KCNK3 KLHL42 NUDT4 MECOM RUFY2 RRM2B CCDC6 RTCB PRRC1 RPIA SLAIN2
MTF1 SLBP GNA13 TMEM181 ARL5A CAPN2 GK5 PDZD2 MAPK10 ABR AP3M1 RAB9B PCGF5 STEAP2 SAMD4B BAHD1 ICMT COTL1 RALA LZIC CNOT2 NUP58 EPHA3 GAS1 CSTF3
ZDHHC7 PNN EFCAB14 EBF3 ALCAM RAP2A GAREM2 ZBTB39 SAR1B MTMR12 MIGA1 MARCHF8 ZCCHC14 GZF1 PIK3CA CEP350 ZDHHC20 HBP1 ELOC COL12A1 E2F6 ASB1 SUCLG2 DAB2 PLEKHA6
ERF ZDHHC3 PRLR TLL1 RLIM CACNB2 ETV1 SLC6A2 SEMA6C PTGR3 OTUD3 CADPS GNAQ MBOAT2 NFASC SIGMAR1 TMEM248 XKR4 PCSK6 IRF2BP2 GNS RWDD4 TOX ITPR3 MLLT1
MYO1C SLC48A1 LCP1 TOR1AIP2 ZDHHC17 FSTL4 CEBPG NPLOC4 SEC61A2 TBC1D9B DPYSL5 QDPR PALM2 FBXO28 DENND4C RBMS3 SGCD NAV2 IDE ETNK2 ISG20L2 ACAA2 PAPPA TDRP SLC71A2
APBB2 EMD EN2 MTDH SLC7A8 GPR37 DCTN4 ZDHHC14 VSNL1 GPR50 UBE2B C21orf91 CNN3 COPZ1 MPZL1 GOLM2 ZNF292 PDE4A MED26 GAS2 TTC9 LRRC7 NPTN SOX12 HRH1
CAMTA2 KDELR2 CSTF2 GRIN2A MAPK4 NHLRC2 TANC2 CACNB4 MAP1B ZNRF3 RHBDL3 PTPN1 FZD8 SNX6 CHD1 RIMBP2 TMEM129 XKR6 NDFIP1 SART3 ZNF706 KCTD12 POC1B-GALNT4 LPCAT3 HMGXB4
YIPF6 CBFB RBM20 THRB NDFIP2 KLF4 NEUROG3 EPHA7 CD276 SURF4 MAP7 CCDC88A ROCK2 LANCL3 GUCD1 EBF1 PIAS1 TSN MAP2K4 MYB SETBP1 NWD2 VAT1L DYNC1LI2 PPARGC1B
TNKS ETF1 CUL5 GABRA6 ELK4 ATP6V0E1 MYCBP BTBD10 KLF16 ULK2 ATP6V0A2 GLTP SPRY2 MYNN BEND3 ANXA5 HOOK3 SLC30A4 CDK18 SLC25A20 SP2 GJA9 WIPF3 EPN2 JPH1
MYLIP TMEM168 TOB2 C4orf54 NCOA2 DTNA USF3 SPRY1 FAM78A GIT2 VANGL1 OLFM3 RAVER2 TXNDC5 ENOX1 SLC16A14 POGK RAB4A GALNT13 AKAP19 SLC6A5 SASH1 TRPS1 CHST1 ABCA2
FRMD4A ADGRA2 ABHD3 DNAAF9 SIRT1 SLC19A2 ASXL2 NEUROD1 MMD2 RAB11A NOL4 TJP1 CACNA2D1 KCNJ2 SLC41A2 LONRF1 SEPTIN11 CAPN6 UBE2W MID1 ANKRD13A ITGA11 MARK1 PSMD5 MON2
TACC2 PPP2R5E AK4 ZNF148 LPCAT2 ZNF503 RGS9 OSBP2 OSBPL6 DZIP1 GGA1 SGIP1 STOX2 ANAPC7 ATP11A MTX3 RERE MARCHF7 THUMPD3 FRRS1L GALNT4 OTUD4 ARHGEF4 EML5 LRP6
BMP3 SLC4A8 RRBP1 DCUN1D3 PDE2A NUDT3 FAM222B TCF3 ISY1-RAB43 HTR2C ZNF772 ARHGDIA FKBP1B RAPGEF2 CCDC50 RAB2A FHIP1A PEG3 POFUT3 MPC1 GPRIN3 DAP KRR1 ITPRIP CNTN3
CPNE5 CBLN4 GPC4 OSBPL3 DIAPH1 DESI2 SERTAD3 PRPF40A RALGPS1 OXSR1 SNIP1 PLAGL2 STAG2 MAP3K3 DIP2B KLHL17 AMPD3 CNTN1 ZNF507 PIEZO2 CREB1 SLC50A1 TIA1 KLHL28 SPAG9
SP3 ZNF608 EXTL3 GSS ELOVL5 MAPRE1 LARP4B CDR2L SNCAIP NXT2 JAZF1 AK3 TBC1D5 DIAPH2 ERMP1 USP48 WWC3 TUBG1 ALDH6A1 DMXL1 SBK1 LIN28B GPM6B AGRN EFHD2
DEPTOR DYRK1A RAD54L2 ANXA7 KCNJ6 ADIPOR2 UGGT1 ANKFY1 F11R OTUD1 CSDE1 BACE1 LARP1 ETNK1 TMED8 PEA15 IST1 RYBP SLC1A4 COBLL1 CHMP2B SLC9A6 TSPOAP1 USP24 THEM6
NCKIPSD ELL2 PDXK PDE7A RNF11 VANGL2 LITAF NKAIN2 GPR85 ZDHHC8 TMCC3 BAZ2B MORC4 TMEM178B SGSM2 EZH2 CNTNAP5 KATNBL1 SLC4A7 STAC BRD4 SAP30L TACC1 MACF1 PPTC7
NR5A2 RAB14 DCAF12L1 RASSF8 YOD1 GJC1 CERT1 ELAPOR2

Predicted targets whose best site is 7mer-m8 (1007):
ABCA1, ABHD18, ABHD4, ABHD5, ABL2, AC012215.1, ACADVL, ACAN, ACHE, ACTN4, ACTR8, ACVR2B, ADAM19, ADAM22, ADAMTS14, ADAMTS9, ADCY9, ADCYAP1, ADGRL1, ADNP2, AFF1, AGBL4, AGO1, AGO3, AGPAT5,
AGPS, AHRR, AIDA, AIF1L, AK2, AKAP13, AKAP6, AKT3, ALDH1L2, ALDH9A1, ALKAL2, ALS2, AMMECR1, AMMECR1L, AMOT, ANKIB1, ANKLE2, ANKRD13C, ANKRD27, ANKRD44, ANKS1B, ANO5, ANXA4, AP1M2, APBA3,
APH1B, APLN, AR, ARFIP1, ARGLU1, ARHGAP19, ARHGAP19-SLIT1, ARHGAP32, ARHGAP39, ARHGEF1, ARHGEF17, ARHGEF37, ARHGEF40, ARID5B, ARK2C, ARL10, ARL5B, ARPC1B, ARRB1, ARRDC1, ASF1A, ASPNAT, ATAD2B, ATCAY, ATL3,
ATMIN, ATP1A1, ATP2B4, ATXN1L, AXIN1, B3GLCT, B4GALNT3, BACH2, BAG5, BARX2, BCKDHA, BCL11B, BCL2L11, BCL6, BCL7A, BCL9L, BICD2, BID, BMF, BRWD3, BTBD7, BTG2, C1GALT1, C1orf21, C2orf69,
C9orf72, CACFD1, CACNA1E, CACUL1, CADM1, CALCB, CALCOCO1, CALU, CAND2, CAPN1, CAPNS1, CARHSP1, CARNMT1, CASC3, CASKIN1, CASQ2, CAV1, CBL, CBLL1, CBX2, CC2D1B, CCDC177, CCDC71L, CCDC86, CCND3,
CCNY, CD151, CD82, CDC42EP3, CDC73, CDCA7, CDCP1, CDH2, CDH4, CDH9, CDX2, CEBPA, CEP43, CEP85L, CHD7, CHIC1, CHIC2, CHRD, CHST14, CLCN6, CLDND1, CLEC14A, CLIC6, CLIP1, CLIP3,
CLMN, CLMP, CLOCK, CLVS2, CMPK1, CMTM4, CNEP1R1, CNIH4, CNKSR3, CNOT1, CNOT11, CNTN4, COLGALT1, CPD, CPEB1, CRAT, CRKL, CRYBG3, CSPP1, CTC1, CTDSP1, CTDSP2, CTDSPL, CTNND1, CTXN1,
CXADR, CYB5A, CYBRD1, CYS1, DAAM2, DACT1, DAPK1, DCAF16, DCAF5, DCAF7, DCAKD, DCLRE1C, DCUN1D1, DCUN1D2, DCUN1D5, DDA1, DDX3X, DDX3Y, DENND11, DENND2B, DENND6A, DGAT2, DGKE, DGKH, DHDDS,
DHRS1, DHX36, DIPK2A, DLL4, DLX2, DLX3, DLX5, DMRTA1, DNAJB14, DNAJC25, DNAJC25-GNG10, DNM2, DNMT3B, DPY19L4, DRAXIN, DSC1, DSG2, DST, DTX4, DUSP3, DYRK2, E2F3, E2F5, EAF1, EBF2,
ECI2, EDRF1, EEF2K, EFNB1, EFNB3, EGR1, EGR2, EHD1, EHD3, EIF2S1, EIF3B, EIF4EBP2, ELF3, ELK3, ELMO2, EMC10, EMC3, EML6, EMX1, ENAH, ENDOD1, ENSG00000255730, ENY2, EPC1, EPG5,
EPHA10, EPHA2, EPHB4, EPHX4, EPS8, ERN1, ESS2, ETV3, EVI5, FAF2, FAM117A, FAM133A, FAM133B, FAM163A, FAM171A1, FAM171B, FAM174B, FAM204A, FAM219B, FAM234A, FAM53B, FAM76A, FAM76B, FAM81A, FAR1,
FBXO10, FBXO27, FBXO31, FBXO36, FBXO38, FBXO42, FCHO2, FCHSD2, FGD5, FGF14, FIGN, FLOT1, FLRT3, FMNL2, FMR1, FNIP2, FOSL2, FOXN1, FPGS, FRAS1, FRS2, FSBP, FSD1L, FSTL1, FSTL5,
FUBP1, FURIN, FXR1, FXR2, FZD4, G3BP1, G3BP2, GABRB3, GABRQ, GALNT10, GALNT12, GALNT9, GAMT, GAPVD1, GAREM1, GATA6, GATAD2B, GCH1, GCNT4, GDAP1L1, GDPD5, GFPT2, GID8, GINM1, GLIS2,
GMCL1, GMFB, GMPR, GNAI1, GNAI2, GNAI3, GNAL, GNG10, GNG2, GORASP1, GPAM, GPATCH8, GPC1, GPD2, GPR153, GPR173, GPR26, GPT2, GRB2, GRID1, GRIN3A, GRSF1, GSK3B, GSN, GSTK1,
GTF2A1, HADH, HADHA, HDAC4, HDAC5, HEATR6, HEBP2, HECTD2, HEXIM1, HIP1, HIVEP1, HIVEP2, HIVEP3, HOXA5, HOXB1, HP, HS2ST1, HSPB8, HTATIP2, ICE1, ICE2, IFFO2, IFT56, IGF2BP1, IKZF2,
ILDR2, IMPACT, INO80C, INO80D, INSIG2, INSM1, IPCEF1, IPMK, IPO8, IQGAP2, IRF1, IRF2BPL, ITGA3, ITGAE, ITGB1, ITGB3, ITM2C, ITPKB, ITPRIPL2, ITSN2, JADE1, JAG1, JAG2, JAGN1, KAT7,
KATNIP, KCNA1, KCNA6, KCNB1, KCNMB4, KCNN3, KCNQ3, KCNQ5, KCNS2, KCTD5, KCTD7, KIAA1671, KIAA1958, KIAA2013, KIF13B, KIF16B, KIF21B, KIF26A, KIF26B, KIF2A, KIF3A, KIRREL1, KLF13, KLF15, KLHL27,
KLLN, KPNA1, KPNA3, KPNA4, KPNB1, LAD1, LAMC1, LDLRAD4, LDLRAP1, LEMD2, LHX4, LIF, LIMD2, LIMS1, LIX1, LMAN1, LMAN2L, LMO3, LMO4, LNX2, LRCH4, LRRC3, LRRFIP2, LZTS1, MACO1,
MAML1, MANBAL, MAP2K6, MAP3K1, MAP3K2, MAPK1, MAPKAPK2, MARVELD1, MAT2A, MBNL3, MCF2, MCU, MCUR1, MDGA2, MDK, MEMO1, METAP2, METTL16, MGA, MGAT4A, MGAT5, MIB1, MID1IP1, MIDEAS, MINAR1,
MKX, MLEC, MLXIP, MOB1B, MRE11, MSL2, MTM1, MTMR10, MTMR6, MXD1, MXD4, MYH11, MYO1E, MYO5B, MYO9A, MYPN, MYRIP, N4BP1, N4BP2L2, NAP1L1, NAP1L3, NAP1L5, NAPEPLD, NATD1, NAV1,
NCAM2, NCMAP, NCOA4, NDST1, NEBL, NEGR1, NFAT5, NFATC2, NFIA, NFIB, NHLH1, NIBAN2, NIPA1, NIPBL, NKAP, NKRF, NME4, NMT1, NPAT, NR2C2, NR3C1, NR3C2, NR4A1, NR4A3, NRAS,
NRCAM, NRG1, NRG2, NRP1, NRP2, NSUN2, NTNG2, NUDCD2, NUFIP2, NUMA1, NUP210, NXF1, NXN, NYNRIN, OAF, ONECUT1, ONECUT2, ONECUT3, OPRK1, ORC2, OSBP, OSBPL10, OSBPL7, OSBPL8, OVOL1,
OVOL2, P4HA2, PABIR1, PABIR2, PADI2, PAFAH1B1, PALLD, PALM, PAM, PAN3, PANK1, PAPOLG, PAQR9, PARP9, PAX3, PCDH17, PCDH19, PCDH7, PCDHA1, PCDHA10, PCDHA11, PCDHA12, PCDHA13, PCDHA2, PCDHA3,
PCDHA4, PCDHA5, PCDHA6, PCDHA7, PCDHA8, PCDHA9, PCDHAC1, PCDHAC2, PDE10A, PDE12, PDE4B, PDE5A, PDIK1L, PEAK1, PECR, PEMT, PEX19, PGAP1, PGF, PGM1, PGM2L1, PGPEP1, PHEX, PHF19, PHIP,
PHKA1, PHLDB1, PI4K2B, PIK3IP1, PIKFYVE, PIM1, PIM3, PIP4K2C, PITPNA, PKN2, PLCB1, PLCXD3, PLD1, PLEC, PLEKHA3, PLEKHF1, PLEKHG3, PLOD3, PLP2, PML, POC1B, POGLUT1, POU2F1, PPIF, PPP1R13L,
PPP1R3B, PPP1R3D, PPP6R1, PRDM13, PRDM2, PRDX6, PRKAA2, PRKD1, PROX1, PRPF38B, PRPS1, PRR14L, PTAR1, PTDSS1, PTPN11, PTPN12, PTPN4, PTPRJ, PTPRQ, PTPRZ1, PUS3, PUS7, PXMP4, QSOX1, RAB11FIP1,
RAB11FIP4, RAB11FIP5, RAB22A, RAB29, RAB38, RAB3D, RAD54B, RALBP1, RALGDS, RAP1A, RAP2B, RAPH1, RARG, RASD2, RASSF3, RASSF5, RAVER1, RB1CC1, RBCK1, RBL1, RBM12, RBM23, RBMS1, RBMS2, RCAN1,
RCC2, RCOR1, RDH10, REEP2, REEP3, RELCH, RETREG1, RFX4, RHBDF1, RHOA, RILPL1, RNF114, RNF125, RNF135, RNF141, RNF144A, RNF19A, RNF216, RNFT1, ROR2, RPH3AL, RPS6KA1, RPS6KA4, RRAS, RTL8A,
RTL8C, RXRA, SALL4, SAMD12, SAMD4A, SBNO2, SCN2B, SCUBE3, SDAD1, SDC4, SDF2L1, SDK1, SEC22C, SEMA5A, SEPTIN9, SERTAD2, SESN3, SFRP5, SFT2D2, SFXN1, SGCZ, SGK1, SGMS1, SGMS2, SGPL1,
SGPP1, SH2D5, SH3BP5L, SH3GL3, SH3GLB1, SH3KBP1, SH3PXD2A, SH3RF1, SH3RF3, SHANK2, SHC1, SHC3, SHC4, SHISA7, SHISA9, SHPK, SHROOM4, SIK1, SIK2, SKI, SLC12A2, SLC12A9, SLC17A5, SLC18A2, SLC22A5,
SLC25A1, SLC25A37, SLC25A39, SLC26A2, SLC29A1, SLC2A13, SLC30A2, SLC30A7, SLC31A1, SLC33A1, SLC34A2, SLC35A3, SLC35A4, SLC35E2A, SLC35F3, SLC35F5, SLC35G1, SLC38A12, SLC39A9, SLC44A2, SLC5A3, SLC7A1, SLC7A14, SLC7A2, SLC9A2,
SLC9A9, SLC9D1, SLCO4C1, SLCO5A1, SLF2, SLIT1, SLITRK2, SLITRK3, SLITRK4, SLITRK5, SMAD5, SMARCC1, SMCO4, SMCR8, SMOX, SMPD3, SMURF2, SMYD5, SNAP29, SNF8, SNTA1, SNTB2, SNTG1, SNX16, SNX18,
SNX2, SNX30, SOCS5, SORCS1, SORL1, SOS1, SOS2, SOX8, SP1, SP7, SP9, SPATA13, SPOCK2, SPOCK3, SPOPL, SPPL2A, SPRED1, SPRTN, SPRY3, SPTLC1, SPTLC2, SPTY2D1, SREBF2, SREK1, SRGAP1,
SRGAP3, SRSF6, SSPN, ST3GAL1, ST8SIA2, ST8SIA4, STARD7, STEAP3, STK26, STK36, STK38, STK39, STRN, STX2, STYX, SUCO, SUGT1, SUMF1, SUV39H2, SVIL, SVIP, SYNCRIP, SYPL1, SYT14, TADA2B,
TAL1, TAMALIN, TAOK1, TATDN2, TBC1D1, TBC1D16, TBC1D20, TBX19, TCF4, TDG, TECPR2, TENM1, TET3, TEX261, TFAP4, TFCP2L1, TFEB, TFRC, TGFBR1, THBS2, THUMPD1, TJP2, TLE4, TLE5, TLN1,
TMED3, TMEM117, TMEM128, TMEM143, TMEM150A, TMEM170B, TMEM245, TMEM259, TMEM26, TMEM260, TMEM45B, TMEM50B, TMEM63C, TMOD1, TMOD2, TNFSF11, TNRC6B, TOM1, TOMM34, TP53INP1, TP53INP2, TPCN1, TPCN2, TRABD, TRAF6,
TRAPPC10, TRIB3, TRIM11, TRIM39, TRIP10, TRMT10A, TRMT6, TSC22D1, TSC22D4, TSEN54, TSHZ1, TSKU, TSPAN15, TTC7A, TTPA, TWSG1, TXNRD1, TYSND1, UBE2G1, UBE2I, UBE2O, UBE3A, UBE4A, UBN1, UBN2,
UBR2, UBR7, UBTD2, UBXN1, UCK2, UHMK1, UNC5D, UPF3B, USO1, USP1, USP30, USP38, USP45, USP47, USP49, VAMP4, VAMP7, VCAN, VEZF1, VIM, VKORC1L1, VLDLR, VPS35, VPS37C, VPS4B,
VSIG10, VSTM4, WASF2, WDR44, WDR48, WDR81, WIPF2, WIPI2, WNK1, WNK3, XKR7, XPO4, XPO5, XRN1, YJU2B, YME1L1, YTHDF3, YY1, ZBED3, ZBTB11, ZBTB16, ZBTB17, ZBTB34, ZBTB35, ZBTB41,
ZBTB6, ZBTB7A, ZBTB7C, ZDHHC2, ZFAND3, ZFP36L1, ZFP36L2, ZFR2, ZHX3, ZKSCAN3, ZKSCAN4, ZMAT3, ZMPSTE24, ZNF189, ZNF2, ZNF213, ZNF25, ZNF275, ZNF420, ZNF432, ZNF451, ZNF609, ZNF614, ZNF618, ZNF652,
ZNF687, ZNF704, ZNF710, ZNF784, ZNHIT6, ZSCAN22, ZXDC

Predicted targets whose best site is 8mer (353):
P4HA1, IRGQ, RAB10, MAU2, PTPRD, MYH9, LHX9, ATP7A, MSRB1, AAK1, GCDH, C4orf46, PHACTR2, PLXNA3, PPM1F, PTBP1, ALG9, C11orf87, ECE1, KANK1, FRMD4B, ATF7IP, USP14, LRIG1, LMF2,
IQGAP1, MAGT1, NEK9, LIPE, ANXA11, DDX6, HIF1AN, ZBTB20, FLOT2, NEURL1B, EEA1, RFX3, SLC16A1, RSRC2, LRFN1, LUC7L2, PAQR8, SLC25A30, EFNA5, DNASE2, SELENOI, TRAF3, CPT1A, ZCCHC24, TCTA,
RAP1GAP2, SLC44A5, HLF, GNL1, L2HGDH, SLC66A3, MAN2A1, DNAJC1, TMEM184B, PLEKHM3, CPNE3, PLXNB2, FBXL4, PRRX1, KCNK2, CIBAR2, RNPEPL1, ZBED4, ESYT2, PTTG1IP, SMARCAD1, RHOG, UAP1L1, PTBP3, RRAGD,
GALNT1, BPNT2, SIX4, SEMA6D, PCYOX1, EYA1, PLAG1, FAM177A1, SLC9A3-OT1, LCLAT1, MED12L, SLC16A13, SEPTIN10, KLHL24, PGRMC2, STK35, MITF, SPECC1L, BCAT1, CDYL2, PLEKHF2, PHF6, KCNK10, PALS2, WDFY3,
MYO10, RFFL, PLEKHH1, PPFIBP2, BMPR1A, RYK, TMEM41A, RAPGEF1, TYK2, EYA2, EYA4, PLSCR3, RAB27A, RYR3, LRRC58, SUSD6, INTS12, COL4A1, SLC31A2, MSRA, EYA3, GLI3, PCCB, RNF217, ENSG00000267618,
FOXQ1, IL17RD, QSER1, FSTL3, PLD5, AKT2, TMEM109, CELSR1, SLC10A7, TRAM2, PRKAG2, TEAD1, C3orf38, CCND2, P2RX7, LIMCH1, TMEM87B, TPD52L2, SESTD1, TRIM45, STK4, VCF1, STAT3, TMED1, TARBP1,
LEMD3, RANBP10, EFHC1, SYNPO2, NFIC, MYH10, MDC1, CDK13, GGA2, VAMP3, ZRANB2, APEX2, C2orf68, TMEM134, RYR1, PDE4D, LRRC57, SCN4B, KLF6, TET1, PSEN1, AP1G1, SREK1IP1, ZNF449, TBC1D13,
ARIH1, NEMP1, LHX2, XYLT1, NECAP2, AHR, CD164, HRCT1, THOP1, ASCC2, AFF4, RNF128, TPST2, PTBP2, STIMATE, FNDC10, SUB1, CREBRF, ABCC4, RELA, ITPRID2, BCL2L13, NAA15, SCD, DUSP15,
ENPP4, GABPB2, CHSY1, ETS1, STON2, EDEM1, TFDP2, UNC119B, ANTXR2, NID1, JAM2, JAKMIP3, SCAMP4, PIK3C2A, CERS2, CHODL, TTL, BMP6, CTSZ, ZKSCAN8, PCDH8, PMEPA1, VMP1, PAPSS2, ASPA,
HIC1, YEATS2, CLEC1A, FMC1-LUC7L2, LCOR, ENTPD5, SFT2D3, MAPK14, TOR3A, PHF12, CPPED1, RHOU, CREB3L2, SSH1, UBE2G2, CDC14A, BRWD1, GGPS1, OGFRL1, SLC27A1, FRMD8, FZD5, AL626787.1, TMEM267, LPP,
OGFOD3, MTR, CPOX, MOCS1, BMPR1B, STT3A, MEF2A, ZNF546, HIPK2, POLR3G, STOM, UBXN2A, FAM199X, NACC2, HIPK1, IL11, ST8SIA1, GDAP2, RASGEF1A, TBX22, OSBPL11, SNAI2, ARFGEF2, RAD17, GLRB,
SEMA6A, IAPP, QKI, NFIX, ZBTB7B, PARP8, RAB34, RBM24, CRTC3, DRAM1, SERTAD4, PRKG1, CGN, ADAMTS20, VPS37B, NHSL2, MYRF, SORD, SERP1, ZNF219, RREB1, SH2B3, USP2, CHP1, TUB,
PTPN9, HEATR1, VAT1, SPINDOC, BLOC1S6, CTSH, EDNRB, CTNS, RFX1, PARP16, LRRC1, DPH3, NACC1, RNF213, GRIA2, RBM33, VDR, SLITRK6, ZNF283, WIPF1, ARFGEF3, SEPSECS, AMOTL1, KDM5A, HS1BP3,
FLNB, RALGPS2, PCDH1, NFATC1, PDCD6, KCNJ12, DDI2, SCAMP2, B4GALT1, HIPK3, DPY19L3, ALG2, INF2, RHOQ, SERINC2, RYR2, MYZAP, GXYLT1, MYORG, DHCR24, PNPLA2, GLCE, AKT1S1, ROCK1, ITGA7,
SLC15A4, THAP2, MYADM
